Organism: Homo sapiens
Source: Harmonizome dataset HMDB Metabolites of Enzymes
Set type: metabolite
Association: protein-metabolite associations by manual literature curation
Measurement: association by literature curation

Genes (13):
SLC16A10, SLCO4C1, SLCO1C1, CYP2C8, SLC10A1, SLCO1B1, SLCO4A1, SLCO1A2, ABCB1, SLCO1B3, SLC16A2, THRA, THRB

Gene list: Liotrix
Link: http://www.hmdb.ca/metabolites/HMDB15523
